Organism: Homo sapiens
Source: Rat Genome Database disease ontology annotations
Evidence codes: EXP inferred from experiment; IAGP association of genotype and phenotype

Genes annotated directly (1):
- IL10RA (interleukin 10 receptor subunit alpha): EXP from CTD; IAGP from ClinVar; IAGP from OMIM; 12 more

Disease: inflammatory bowel disease 28
An inflammatory bowel disease characterized by autosomal recessive inheritance that has material basis in homozygous or compound heterozygous mutation in the IL10RA gene on chromosome 11q23.
Identifier: DOID:0110899
Synonyms: autosomal recessive inflammatory bowel disease 28; early onset autosomal recessive inflammatory bowel disease 28; IBD28
Parent terms: is a inflammatory bowel disease; is a autosomal recessive disease
